Organism: Homo sapiens
Source: miEAA, NPInter mature

microRNAs (14):
hsa-miR-378e, hsa-miR-22-3p, hsa-miR-378c, hsa-miR-422a, hsa-miR-490-3p, hsa-miR-362-5p, hsa-miR-378b, hsa-miR-378d, hsa-miR-378f, hsa-miR-299-3p, hsa-miR-378h, hsa-miR-378a-5p, hsa-miR-9-5p, hsa-miR-378i

microRNA set: NONHSAG043930
